Organism: Homo sapiens
Source: ChEA3 tissue library, lymphatic
Content: genes co-expressed with the factor in samples of this tissue

Co-expressed genes (300):
CDC14B, SIX5, RP11-903H12.5, EPN2, RNASE4, ZCCHC24, THBS3, YAP1, INPP5A, NEURL1B, GALNT2, ADAMTSL4, CAPN5, CPEB2, BACE1, C1RL, PTPN3, CERS2, DLGAP2, SLC35G2, GAS6, TMEM98, PPP1R3B, GCSHP5, NKD1,
EHBP1, RP11-568K15.1, RP11-96C23.11, DEXI, LARP6, AGAP1, AC013461.1, SEC16B, RBPMS, STARD13, ANXA4, TLN2, TNFAIP1, PDE3A, RAB40B, GCSH, PRKG1, AC240274.1, ZSWIM8, MTURN, DIPK1B, JMJD8, ADCY6, SMURF1, TTC23,
RGS5, NPAS2, ARSD, RNF103, ADIRF, NNMT, CACNA1C, ZNF205, MNT, OPLAH, TCF7L2, ZBED3, DTWD1, GRAMD1A, ACSM5, SEMA6A, DUSP3, SSPN, RCL1, DENND2B, FBXL22, GSTM3, RP11-419C5.2, PRICKLE2, PMM2,
FBXO17, TK2, AC027612.6, IGFBP7, PINK1, ACKR3, ETNK2, LINC02881, BAHCC1, CPT2, TRABD2B, PROS1, SLC25A25, C11orf97, GPR146, ALDH2, SLC7A4, BDNF, DPPA2P4, RPH3AL, ALDH1A3, SLC24A3, SIK2, CCDC85C, ADCY4,
GUCY2C, PODN, DYNC1LI2, PDXDC1, MRGPRF, SETMAR, ENDOU, ACBD3, TNS2, BPHL, RCN1, FBXO25, C16orf46, EGFR, PPIC, CDC42BPB, RAB43, CARHSP1, MOCS1, MMP24OS, RP11-381O7.3, MLYCD, ITPRIPL2, ZNF629, FILIP1,
FOXK2, MT1E, SGMS2, TGFB3, RAI2, LMOD1, SMTN, LZTS2, FBXO31, OBSL1, ACOT6, NPNT, GPAA1P2, POLDIP2, EPB41L5, SPAAR, NRBP2, RP11-456N14.6, KIAA1614, DPY19L4, GNB5, PHLDA3, RP11-815J4.6, EFS, GRTP1,
RP11-574E24.3, KCNK4, DGAT2, KCNJ12, LMCD1, GLUD2, MT1L, TMEM61, RASAL2, LARGE1, NUDT3, NOMO1, ARMCX4, MLEC, AOPEP, DAGLA, ZNF219, GJA5, PTPRK, RP11-307F22.2, PKP4, MAPK8IP1, EFNA1, ZFTA, SBF2,
FOXC1, HOXA3, SIL1, VSTM4, BMS1P3, POM121L9P, CTIF, DLGAP4, AMOTL1, CFI, MYO5C, PLGLB2, MT1X, GPR162, KCNMA1, TRPM5, SCN3A, NTF3, INKA2, NSFL1C, RCC1L, RFLNA, IL13RA1, LRP3, TAS2R1,
ANO1, MOSMO, FAM86GP, NRP1, BBOF1, KARS1P2, HAND2, KIF13B, RAB40A, ST7, TMEM231, LINC03124, FDPSP7, ZRANB1, CTD-3030D20.1, KANK2, MTHFD1L, CEACAM20, RIMKLB, NOMO2, SSPOP, RP11-1223D19.1, ENO4, COQ9, FOXN3,
SERHL2, SAA2-SAA4, CTD-2104P17.1, NAV1, MTX1, AAMDC, UNC13B, DNAAF4, NBPF1, TPBGL, H6PD, TOMM40, VASN, CIDEC, ITFG1, SVIL, KIF28P, SLC50A1, RP13-644M16.4, TTC36, ARHGEF25, MRPS2, CERS6, SDC2, BPIFB2,
ACR, BDKRB2, ZBTB45P1, RP4-533D7.3, SLC25A29, HSPA12A, TPSG1, AC002519.6, BPI, LRRC7, SEMA4G, OR5BA1P, MGST3, RP11-795F19.5, GTF2IRD2B, ABO, AGAP5, KIF13A, GNB4, ZCCHC14, RP11-106M3.2, CACNA1H, MALL, TEAD3, RP13-33H18.1,
SLC30A5, FHOD3, NR2E3, UNC119B, C1orf198, NFIA, RP11-407P15.1, PAPLN, CT62, RP11-236F9.2, DNM1, AMMECR1L, C11orf96, RP11-392E22.5, UBE2Q2P16, FIGNL2, ALDH7A1, PPP1R16A, BCR, RCN1P2, SULT1A2, DNMBP, JRK, CEP164P1, C1QTNF9B

Transcription factor: ZHX3 (zinc fingers and homeoboxes 3)
